Organism: Homo sapiens
Source: DSigDB
Evidence: approved drug, PubChem bioassay activity

Targets (7):
- ALOX5 (arachidonate 5-lipoxygenase)
- CYP2C9 (cytochrome P450 family 2 subfamily C member 9): Potency 7.9433 uM
- CYP3A4 (cytochrome P450 family 3 subfamily A member 4): Potency 19.9526 uM; Potency 25.1189 uM
- GMNN (geminin DNA replication inhibitor): Potency 14.1254 uM
- HIF1A (hypoxia inducible factor 1 subunit alpha): Potency 10.0 uM
- PTGS1 (prostaglandin-endoperoxide synthase 1)
- PTGS2 (prostaglandin-endoperoxide synthase 2)

Compound: MECLOFENAMATE SODIUM
